tRNA wobble uridine modification
Xenopus laevis, Gene Ontology annotations

The process in which a uridine at position 34 of a tRNA is post-transcriptionally modified. The wobble nucleoside of the tRNA sequence  (position 34) corresponds to the first position of the anticodon.

Identifier: GO:0002098
Parent terms: is a tRNA wobble base modification
Child terms with annotated genes: tRNA wobble position uridine thiolation (1)
Aspect: biological process
Evidence codes: IEA electronic annotation; ISS sequence or structural similarity

Genes annotated directly (4):
- ctu1.L (cytosolic thiouridylase subunit 1 L homeolog): acts upstream of or within, IEA; ISS
- ctu2.L (cytosolic thiouridylase subunit 2 L homeolog): acts upstream of or within, IEA; ISS
- elp3.L (elongator acetyltransferase complex subunit 3 L homeolog): acts upstream of or within, ISS
- mocs3.L (molybdenum cofactor synthesis 3 L homeolog): acts upstream of or within, ISS; IEA

Genes annotated directly: acts upstream of or within, IEA (6):
- alkbh8.S (alkB homolog 8, tRNA methyltransferase S homeolog)
- elp1.S (elongator acetyltransferase complex subunit 1S homeolog)
- elp2.S (elongator acetyltransferase complex subunit 2 S homeolog)
- elp4.S (elongator acetyltransferase complex subunit 4 S homeolog)
- elp6.L (elongator acetyltransferase complex subunit 6 L homeolog)
- urm1.S (ubiquitin related modifier 1 S homeolog)
